Phenotype: decreased inner cell mass proliferation
Species: Mus musculus
Database: Mouse Genome Informatics, Mammalian Phenotype annotations of single-gene genotypes
Description: reduced expansion rate of the inner cell mass
Identifier: MP:0012113
Synonyms: reduced inner cell mass proliferation
Parent terms: is a decreased cell proliferation; is a abnormal inner cell mass proliferation
Child terms with annotated genes: absent inner cell mass proliferation (43)

Genes whose perturbation gives this phenotype (27):
- Cops5 (COP9 signalosome subunit 5): Cops5<tm1Fxc>/Cops5<tm1Fxc> PMID:20802511
- Ddx11 (DEAD/H box helicase 11): Ddx11<tm1Jiml>/Ddx11<tm1Jiml> PMID:17611414
- Fgf4 (fibroblast growth factor 4): Fgf4<tm1Gol>/Fgf4<tm1Gol> PMID:7809630
- Fntb (farnesyltransferase, CAAX box, beta): Fntb<tm1.1Bbd>/Fntb<tm1.1Bbd> PMID:15837621
- Gata6 (GATA binding protein 6): Gata6<tm1Gsv>/Gata6<tm1Gsv> PMID:9895320
- Gins4 (GINS complex subunit 4): Gins4<tm1Ntak>/Gins4<tm1Ntak> PMID:24244394
- Hsd17b12 (hydroxysteroid (17-beta) dehydrogenase 12): Hsd17b12<Gt(A030E06)Wrst>/Hsd17b12<Gt(A030E06)Wrst> PMID:20130115
- Klf5 (Kruppel-like transcription factor 5): Klf5<Gt(XB751)Byg>/Klf5<Gt(XB751)Byg> PMID:20980403; Klf5<tm1.1Jwel>/Klf5<tm1.1Jwel> PMID:20980403
- Mcrs1 (microspherule protein 1): Mcrs1<tm1.1(KOMP)Vlcg>/Mcrs1<tm1.1(KOMP)Vlcg> PMID:31671403
- Mis18a (MIS18 kinetochore protein A): Mis18a<tm1.2Kiik>/Mis18a<tm1.2Kiik> PMID:22516971
- Nbn (nibrin): Nbn<tm1Nus>/Nbn<tm1Nus> PMID:11231126
- Palb2 (partner and localizer of BRCA2): Palb2<Gt(CG0691)Wtsi>/Palb2<Gt(CG0691)Wtsi> PMID:20484223
- Paxip1 (PAX interacting (with transcription-activation domain) protein 1): Paxip1<tm1Gdr>/Paxip1<tm1Gdr> PMID:12588986
- Pold3 (polymerase (DNA-directed), delta 3, accessory subunit): Pold3<em1Linl>/Pold3<em1Linl> PMID:29447390
- Recql4 (RecQ protein-like 4): Recql4<tm1Furu>/Recql4<tm1Furu> PMID:11979727
- Rptor (regulatory associated protein of MTOR, complex 1): Rptor<tm1Lex>/Rptor<tm1Lex> PMID:17141160
- Ruvbl1 (RuvB-like AAA ATPase 1): Ruvbl1<tm1.2Oxbk>/Ruvbl1<tm1.2Oxbk> PMID:22371176
- Sall4 (spalt like transcription factor 4): Sall4<tm1Ryn>/Sall4<tm1Ryn> PMID:16790473; Sall4<tm1Yam>/Sall4<tm1Yam> PMID:19476507
- Serpinb5 (serine (or cysteine) peptidase inhibitor, clade B, member 5): Serpinb5<tm1Zha>/Serpinb5<tm1Zha> PMID:14985257
- Setdb1 (SET domain, bifurcated 1): Setdb1<tm1Enl>/Setdb1<tm1Enl> PMID:14993285
- Smad4 (SMAD family member 4): Smad4<tm1Cxd>/Smad4<tm1Cxd> PMID:9520423
- Smg6 (SMG6 nonsense mediated mRNA decay factor): Smg6<tm1.2Zqw>/Smg6<tm1.2Zqw> PMID:25770585
- Sprtn (SprT-like N-terminal domain): Sprtn<tm1.2Yjm>/Sprtn<tm1.2Yjm> PMID:25501849
- Stat3 (signal transducer and activator of transcription 3): Stat3<tm1Aki>/Stat3<tm1Aki> PMID:9108058
- Tex10 (testis expressed gene 10): Tex10<tm1(KOMP)Vlcg>/Tex10<tm1(KOMP)Vlcg> PMID:25936917
- Zfp830 (zinc finger protein 830): Zfp830<tm1Cota>/Zfp830<tm1Cota> PMID:15988037
- Zpr1 (ZPR1 zinc finger): Zpr1<tm1Rjd>/Zpr1<tm1Rjd> PMID:15767679

Further genes annotated to more specific terms (39):
Hspa5 Thap11 Psmd4 Terf1 Kat8 Cdc45 Gins1 Tsg101 Smarca5 Ahctf1 Cdc73 Pold1 Chek1 Lin9 Ptpmt1 Chordc1 Txn1 Zfp24 Mtor Tardbp Pelo Ncapg2 Med28 Max Ezh2
Gadd45gip1 Grb2 Rad51 Smarcb1 Taf10 Mad2l1 Sbds Zc3h4 Cops2 Prpf19 Mcm4 Dab2 Cdx2 Prmt5
